# PMC10514503__F3

Organism: Homo sapiens
Source: Harmonizome dataset PFOCR Pathway Figure Associations 2024
Set type: pathway
Association: protein-pathway associations extracted from figures in published literature
Measurement: association by literature curation

S1P protects the intestinal barrier through multiple means (Pathway Figure Optical Character Recognition, )

Genes (10):
SPHK1, S1PR2, IL18, S1PR5, CDH5, STAT3, S1PR3, S1PR1, RHOA, S1PR4

Study: PMC10514503
Link: https://pfocr.wikipathways.org/figures/PMC10514503__F3.html
